GLI2 (GLI family zinc finger 2)
Homo sapiens, ChEA3 tissue library, cervix

Content: genes co-expressed with the factor in samples of this tissue

Co-expressed genes (300):
KCNIP3, PDE1C, SLC35F3, WNK1, AMMECR1LP1, RHBDL3, SH3BP5, GLIS1, GABRQ, CAMK1D, DRP2, RP11-589M4.4, MINDY4, MARK2P9, PIK3C2B, KRT86, FADS2, RP11-214K3.5, THRA, SRP68P3, MYOCD, RP11-255A11.4, PHC1P1, ST8SIA3, CBLN3,
CTD-2228K2.2, ANGPTL8, SLC38A12, ERG, AURKC, HNRNPH1P1, COX5BP2, HDAC1P2, PEG10, SH3GL1P1, RP11-302M6.4, CHODL, CTC-295J13.3, CHADL, ATP5MC1P6, GGT8P, MROH5, CCT7P1, TEX38, LDHAL6FP, OR7E117P, UCP3, SPINK13, CLDN2, NACAD,
SRRM2, OR5BH1P, LRRC15, RAC1P7, RP3-407E4.3, CABLES1, ALG3P1, RP11-831F12.3, AIG1P1, KRT8P4, RP11-692M12.5, SRF, RP4-592A1.2, NUTM2HP, PNMA5, TCF20, RP11-764I5.1, GABRB2, RP11-309L24.6, H1-1, SNX18P7, AC013410.2, ANO7, CHCHD4P3, MIPEPP1,
LRP11, DUX4, TSSK3, MTCYBP14, FSTL4, MED1, ANP32CP, RP11-478C1.8, TPM3P1, MYBPH, RP3-425C14.6, OCLM, IGSF10, NUMBL, RP11-624D20.1, ZSCAN5DP, COX6CP10, POTED, WFDC12, EIF4HP1, AVPR2, BX072566.1, AC013410.1, RP11-95J11.1, RP3-406A7.5,
RP11-927P21.6, ATP5MFP6, RPS2P41, RP11-572M11.2, RP11-382D8.3, EIF4BP5, MYL6P2, CTD-2339M3.1, RP4-612C19.2, INSRR, AC131056.6, IGKV1OR2-108, AC079741.2, FOSL1P1, RP11-667M19.5, RP11-457I16.4, BANF1P1, RP4-581O6.1, GMPPA, RP11-81B10.2, PHF5AP1, FABP5P15, MTND4LP9, MAP4, RP11-726G23.12,
GTF3AP1, RP11-692E14.1, AC016909.2, RP11-328C8.2, H3P26, RP1-179P9.3, RP11-8L18.2, AC013286.1, PHB1P2, RLIMP2, AC069368.3, DPRXP3, RP11-82K18.2, RP3-348I23.3, AC006987.4, SERBP1P4, SPDYE21, CTC-493P15.2, RP11-95I19.2, RP11-356O22.4, AMIGO3, GTF2IP9, UBE2CP1, SEPTIN7P1, RP11-95P9.1,
RP11-57B24.2, MTSS2, COX7CP1, RP11-241J12.1, SHMT1P1, RP11-460B17.1, HS6ST3, RPEL1, COX6B1P5, RP11-12A20.11, COX7A2P1, RP5-1073F15.1, H2AZP4, AC023271.1, RP11-927P21.12, MORF4L1P1, RP11-427P5.3, RP4-758J24.4, PBX2, RPS3P2, COLEC10, TMPRSS6, CYCSP11, ATP6V0CP2, RP11-109M19.4,
OR7E155P, LRRC38, AADACL3, RP11-504G3.4, C1orf146, AC114812.9, SEC14L1P1, TMEM72, NBPF2P, RBMX2P3, KIF25, POGZ, CBX3P5, MTATP6P24, PRPS1P2, RCVRN, MRPL35P1, RP11-629O1.3, SNRPGP3, RP11-9M16.3, RP11-12J10.3, AC005351.1, CTC-830E23.1, RP13-685P2.7, TUB,
CHD3, TSHZ2, FADS1, AC007312.3, PLET1, KRT17P7, MAP2K4P1, AC010878.3, UBE2E1, ARHGAP35, RP3-497J21.1, RP11-731C17.1, JPH2, MFSD1P1, RP3-389A20.5, DCLK2, TRAJ30, RP11-101O6.2, SCMH1, RPS20P33, COQ10BP2, MTCO3P2, ZNF29P, VDAC1P11, TBCAP2,
S100A3, HSFX2, TTC23L, AC083862.6, KIRREL1, RP4-814D15.1, RP11-206F17.2, RANP9, C1orf198, RP11-46A10.6, AC005033.6, RP11-797H7.1, MRAP2, LDLRAD2, SOCS7, RP11-167P22.4, GATA1, AC127070.1, RPL12P44, ZSCAN31, SELENOV, SLCO2A1, CTD-2017C7.3, PHB1P21, RP11-174O3.3,
YPEL5P2, RP11-1060J15.3, DISP1, PDE4A, PIGCP1, BP-2171C21.5, ARK2C, RP11-556O9.3, FCF1P7, DMRTC1B, AC010132.11, ZCCHC2, RP4-816N1.8, NANOGP5, PTPRT, CTD-2146O16.1, RAP1AP, DMRTC1, SLC13A4, RP11-641C17.1, METTL27, PIP5K1A, RPS15AP10, RGP1, DDI2,
SLAIN1, RP11-325E14.5, BCORL1, RP11-20I20.1, TMTC2, DLG4, NUTM1, IKZF4, PHB1P15, MARK3P3, DAB1, EPB41, SORCS1, TM6SF2, RP11-411G7.2, COX6CP13, RCC2P6, PPIAP30, RP11-266L9.6, TNMD, ATP1B1P1, CTB-2L9.1, RP11-17P16.2, RPL36AP48, SH3PXD2A
